GADD45GIP1 (Homo sapiens): relations recorded in curated interaction databases

GADD45GIP1 interacts with ABCE1 (BioGRID) [PMID 25659154]; ABT1 (BioGRID) [PMID 33961781]; ACAD9 (BioGRID) [PMID 32877691]; ACP1 (BioGRID) [PMID 27432908]; ANKRD28 (IntAct/BioGRID) [PMID 32296183]; APOBEC3D (BioGRID) [PMID 33961781]; APP (BioGRID) [PMID 21832049]; AR (BioGRID) [PMID 17885209]; ATAD3A (IntAct) [PMID 22453275]; ATAD3B (IntAct) [PMID 22453275]; AUH (BioGRID) [PMID 32877691]; AURKA (BioGRID) [PMID 32989298]; AURKAIP1 (IntAct/BioGRID) [PMID 29568061, 32737313]; BCAR1 (BioGRID) [PMID 33001583]; BPIFA1 (IntAct/BioGRID) [PMID 32296183]; C1QBP (BioGRID) [PMID 32877691]; CADPS (BioGRID) [PMID 32296183]; CALM1 (BioGRID) [PMID 35271311]; CALM2 (BioGRID) [PMID 35271311]; CALM3 (BioGRID) [PMID 35271311]; CARD10 (IntAct/BioGRID) [PMID 32296183]; CBY2 (IntAct/BioGRID) [PMID 32296183]; CCDC8 (BioGRID) [PMID 24711643]; CCNC (IntAct/BioGRID) [PMID 32296183]; CDC14B (BioGRID) [PMID 27432908].
GADD45GIP1 interacts with CEP70 (IntAct/BioGRID) [PMID 32296183]; CHCHD1 (IntAct) [PMID 32737313]; COPS5 (IntAct/BioGRID) [PMID 21145461]; CS (BioGRID) [PMID 32877691]; CSNK2B (BioGRID/HPRD) [PMID 11710515]; DAP3 (IntAct) [PMID 32737313]; DCP1A (BioGRID) [PMID 33961781]; DVL3 (IntAct/BioGRID) [PMID 32296183]; EAF1 (IntAct/BioGRID) [PMID 32296183]; EDC3 (BioGRID) [PMID 33961781]; EIF3C (BioGRID) [PMID 22939629]; ELF3 (BioGRID) [PMID 19801644]; ENKD1 (IntAct/BioGRID) [PMID 32296183]; EXOSC4 (BIND/IntAct/BioGRID/HPRD) [PMID 15231747]; FAHD1 (BioGRID) [PMID 33961781]; FAM120A (BioGRID) [PMID 33961781]; FAN1 (BioGRID) [PMID 27432908]; FBXO11 (BioGRID) [PMID 33961781]; FBXO7 (BioGRID) [PMID 27503909]; FBXW11 (BioGRID) [PMID 25332235, 25900982]; FOXB1 (IntAct/BioGRID) [PMID 25609649]; FOXL1 (IntAct/BioGRID) [PMID 25609649]; FOXL2 (IntAct/BioGRID) [PMID 25609649]; FOXS1 (IntAct/BioGRID) [PMID 25609649]; GADD45A (BIND/IntAct/BioGRID/HPRD) [PMID 12716909].
GADD45GIP1 interacts with GADD45B (BIND/BioGRID/HPRD) [PMID 12716909]; GADD45G (BIND/IntAct/BioGRID/HPRD) [PMID 12716909]; GAS8 (IntAct/BioGRID) [PMID 32296183]; GATD3 (BioGRID) [PMID 32877691]; GEM (IntAct/BioGRID) [PMID 32296183]; GFM1 (IntAct/BioGRID) [PMID 32737313, 32877691]; GFM2 (BioGRID) [PMID 32877691]; GOLGA2 (IntAct/BioGRID) [PMID 32296183]; GOLGA6A (IntAct/BioGRID) [PMID 32296183]; GOLGA6L9 (IntAct/BioGRID) [PMID 32296183]; GPRASP2 (IntAct/BioGRID) [PMID 32296183]; H1-4 (BioGRID) [PMID 33961781]; H1-7 (BioGRID) [PMID 33961781]; H2AB2 (BioGRID) [PMID 33961781]; H2AB3 (BioGRID) [PMID 33961781]; H2AC11 (BioGRID) [PMID 33961781]; H2AC13 (BioGRID) [PMID 33961781]; H2AC15 (BioGRID) [PMID 33961781]; H2AC16 (BioGRID) [PMID 33961781]; H2AC17 (BioGRID) [PMID 33961781]; H2AC4 (BioGRID) [PMID 33961781]; H2AC8 (BioGRID) [PMID 33961781]; H3C1 (BioGRID) [PMID 26527279]; H3C10 (BioGRID) [PMID 26527279]; H3C11 (BioGRID) [PMID 26527279].
GADD45GIP1 interacts with H3C12 (BioGRID) [PMID 26527279]; H3C2 (BioGRID) [PMID 26527279]; H3C3 (BioGRID) [PMID 26527279]; H3C4 (BioGRID) [PMID 26527279]; H3C6 (BioGRID) [PMID 26527279]; H3C7 (BioGRID) [PMID 26527279]; H3C8 (BioGRID) [PMID 26527279]; HECTD3 (BioGRID) [PMID 33961781]; HINT2 (BioGRID) [PMID 32877691]; HMG20A (IntAct/BioGRID) [PMID 32296183]; HNRNPA1 (BioGRID) [PMID 22446626, 26186194]; HNRNPU (BioGRID) [PMID 33961781]; HSCB (IntAct/BioGRID) [PMID 28380382]; IDE (BioGRID) [PMID 33961781]; IKBKG (IntAct/BioGRID) [PMID 20098747]; KANK2 (IntAct/BioGRID) [PMID 32296183]; KIF14 (BioGRID) [PMID 31586073]; KIF20A (BioGRID) [PMID 31586073]; KIF2A (IntAct/BioGRID) [PMID 26496610]; KIFC3 (IntAct/BioGRID) [PMID 32296183]; KLF15 (IntAct/BioGRID) [PMID 35140242]; KRBOX4 (IntAct/BioGRID) [PMID 26496610]; KRT27 (IntAct/BioGRID) [PMID 32296183]; KRT31 (IntAct/BioGRID) [PMID 32296183]; KRT34 (IntAct/BioGRID) [PMID 32296183].
GADD45GIP1 interacts with KRT40 (IntAct/BioGRID) [PMID 32296183]; LARP7 (BioGRID) [PMID 29845934]; LDOC1 (IntAct/BioGRID) [PMID 32296183]; LIN28A (BioGRID) [PMID 24778252, 33961781]; LRPPRC (BioGRID) [PMID 32877691, 33961781]; LRRC73 (IntAct/BioGRID) [PMID 32296183]; LSM14A (BioGRID) [PMID 35271311]; LZTS2 (IntAct/BioGRID) [PMID 32296183]; MAGEA11 (IntAct/BioGRID) [PMID 32296183]; MAGEA6 (IntAct/BioGRID) [PMID 32296183]; MALSU1 (IntAct/BioGRID) [PMID 28892042, 33961781]; MBD3 (IntAct/BioGRID) [PMID 32296183]; MCUB (BioGRID) [PMID 32877691]; MDH2 (BioGRID) [PMID 32877691]; MEPCE (BioGRID) [PMID 29845934]; METTL15 (BioGRID) [PMID 32877691]; METTL17 (BioGRID) [PMID 32877691]; MGST3 (IntAct) [PMID 29568061]; MIEF1 (IntAct) [PMID 28892042]; MIPOL1 (IntAct/BioGRID) [PMID 32296183]; MKRN3 (IntAct/BioGRID) [PMID 32296183]; MMADHC (BioGRID) [PMID 33961781]; MRM1 (BioGRID) [PMID 29568061]; MRPL1 (IntAct/BioGRID) [PMID 26496610, 33961781]; MRPL10 (IntAct/BioGRID) [PMID 25278503, 28514442, 28892042, 32737313, 33961781].
GADD45GIP1 interacts with MRPL11 (IntAct/BioGRID) [PMID 22939629, 25278503, 28892042, 32737313, 32877691, 33961781]; MRPL12 (IntAct/BioGRID) [PMID 22939629, 28514442, 32737313, 33961781]; MRPL13 (IntAct/BioGRID) [PMID 25278503, 28892042, 32737313, 33961781]; MRPL14 (IntAct/BioGRID) [PMID 22939629, 25278503, 28892042, 32737313]; MRPL15 (IntAct/BioGRID) [PMID 25278503, 28892042, 32737313, 33961781]; MRPL16 (IntAct/BioGRID) [PMID 25278503, 28892042, 32737313, 33961781]; MRPL17 (IntAct/BioGRID) [PMID 25278503, 28892042, 32737313, 33961781]; MRPL18 (IntAct/BioGRID) [PMID 25278503, 28892042, 33961781]; MRPL19 (IntAct/BioGRID) [PMID 25278503, 28892042, 32737313, 33961781]; MRPL2 (IntAct/BioGRID) [PMID 25278503, 28892042, 32737313, 33961781]; MRPL20 (IntAct/BioGRID) [PMID 25278503, 28892042, 32737313, 33961781]; MRPL21 (IntAct/BioGRID) [PMID 25278503, 28892042, 32737313, 33961781]; MRPL22 (IntAct/BioGRID) [PMID 25278503, 28892042, 33961781]; MRPL23 (IntAct/BioGRID) [PMID 25278503, 28892042, 32737313, 33961781]; MRPL24 (IntAct/BioGRID) [PMID 25278503, 28892042, 32737313, 33961781]; MRPL27 (IntAct/BioGRID) [PMID 25278503, 28892042, 32737313, 33961781]; MRPL28 (IntAct/BioGRID) [PMID 25278503, 26186194, 28514442, 28892042, 32737313, 33961781]; MRPL3 (IntAct/BioGRID) [PMID 25278503, 28892042, 32737313, 33961781]; MRPL30 (IntAct/BioGRID) [PMID 25278503, 28892042, 32737313, 33961781]; MRPL32 (IntAct/BioGRID) [PMID 25278503, 28892042, 32737313, 33961781]; MRPL33 (IntAct/BioGRID) [PMID 25278503, 28892042, 32737313, 33961781]; MRPL34 (IntAct/BioGRID) [PMID 25278503, 28892042, 32737313, 33961781]; MRPL35 (IntAct/BioGRID) [PMID 25278503, 28892042, 32737313, 33961781]; MRPL36 (IntAct) [PMID 25278503, 28892042, 32737313]; MRPL37 (IntAct/BioGRID) [PMID 25278503, 26186194, 28892042, 32737313, 33961781].
GADD45GIP1 interacts with MRPL38 (IntAct/BioGRID) [PMID 25278503, 28892042, 32296183, 32737313, 33961781]; MRPL39 (IntAct/BioGRID) [PMID 25278503, 28892042, 32737313, 33961781]; MRPL4 (IntAct/BioGRID) [PMID 25278503, 26186194, 28514442, 28892042, 32737313, 33961781]; MRPL40 (IntAct/BioGRID) [PMID 25278503, 28892042, 32737313, 33961781]; MRPL41 (IntAct/BioGRID) [PMID 25278503, 28514442, 28892042, 32737313, 33961781]; MRPL42 (IntAct/BioGRID) [PMID 25278503, 28514442, 28892042, 32737313, 33961781]; MRPL43 (IntAct/BioGRID) [PMID 25278503, 28892042, 32737313, 33961781]; MRPL44 (IntAct/BioGRID) [PMID 25278503, 28892042, 32737313, 33961781]; MRPL45 (IntAct/BioGRID) [PMID 25278503, 28892042, 32737313, 33961781]; MRPL46 (IntAct/BioGRID) [PMID 25278503, 28892042, 32737313, 33961781]; MRPL47 (IntAct/BioGRID) [PMID 25278503, 26186194, 28514442, 28892042, 32737313, 33961781]; MRPL48 (IntAct/BioGRID) [PMID 25278503, 28892042, 32737313, 33961781]; MRPL49 (IntAct/BioGRID) [PMID 25278503, 28892042, 32737313, 33961781]; MRPL50 (IntAct/BioGRID) [PMID 25278503, 26496610, 28514442, 28892042, 32737313, 33961781]; MRPL51 (IntAct/BioGRID) [PMID 25278503, 28892042, 32737313, 33961781]; MRPL52 (IntAct/BioGRID) [PMID 25278503, 28892042, 33961781]; MRPL53 (IntAct/BioGRID) [PMID 25278503, 28892042, 32737313, 33961781]; MRPL54 (IntAct/BioGRID) [PMID 28892042, 32737313, 33961781]; MRPL55 (IntAct/BioGRID) [PMID 28892042, 32737313, 33961781]; MRPL57 (IntAct/BioGRID) [PMID 25278503, 28892042, 32737313, 33961781]; MRPL58 (IntAct/BioGRID) [PMID 20186120, 25278503, 28892042, 32737313, 32877691, 33961781]; MRPL9 (IntAct/BioGRID) [PMID 25278503, 26496610, 28892042, 32737313, 33961781]; MRPS10 (IntAct) [PMID 32737313]; MRPS11 (IntAct) [PMID 32737313]; MRPS12 (IntAct/BioGRID) [PMID 32737313, 32877691].
GADD45GIP1 interacts with MRPS14 (IntAct) [PMID 32737313]; MRPS15 (IntAct) [PMID 32737313]; MRPS16 (IntAct) [PMID 32737313]; MRPS17 (IntAct) [PMID 32737313]; MRPS18A (IntAct/BioGRID) [PMID 25278503, 28892042, 32737313, 33961781]; MRPS18B (IntAct) [PMID 32737313]; MRPS18C (IntAct) [PMID 32737313]; MRPS2 (IntAct) [PMID 32737313]; MRPS21 (IntAct) [PMID 32737313]; MRPS22 (IntAct) [PMID 32737313]; MRPS23 (IntAct) [PMID 32737313]; MRPS24 (IntAct) [PMID 32737313]; MRPS25 (IntAct/BioGRID) [PMID 32737313, 33961781]; MRPS26 (IntAct/BioGRID) [PMID 32737313, 32877691]; MRPS27 (IntAct/BioGRID) [PMID 32737313, 33961781]; MRPS28 (IntAct) [PMID 32737313]; MRPS30 (IntAct/BioGRID) [PMID 25278503, 26186194, 28514442, 28892042, 32737313, 33961781]; MRPS31 (IntAct) [PMID 32737313]; MRPS33 (IntAct) [PMID 32737313]; MRPS34 (IntAct) [PMID 32737313]; MRPS35 (IntAct) [PMID 32737313]; MRPS5 (IntAct) [PMID 32737313]; MRPS6 (IntAct) [PMID 32737313]; MRPS7 (IntAct) [PMID 32737313]; MRPS9 (IntAct) [PMID 32737313].
GADD45GIP1 interacts with MRRF (BioGRID) [PMID 32877691]; MTERF3 (BioGRID) [PMID 32877691, 33961781]; MTG1 (BioGRID) [PMID 32877691]; MTIF2 (BioGRID) [PMID 32877691]; MTIF3 (BioGRID) [PMID 32877691]; MTMR10 (BioGRID) [PMID 27432908]; MTMR2 (BioGRID) [PMID 27432908]; MTRES1 (BioGRID) [PMID 32877691]; MTRF1 (BioGRID) [PMID 32877691]; MTRF1L (BioGRID) [PMID 32877691]; MTRFR (BioGRID) [PMID 32877691]; MTUS2 (IntAct/BioGRID) [PMID 32296183]; MYC (BioGRID) [PMID 35013218]; MYCN (BioGRID) [PMID 35013218]; MYG1 (IntAct/BioGRID) [PMID 32296183]; MYO15B (BioGRID) [PMID 32296183]; NDUFAB1 (IntAct) [PMID 28892042]; NEIL1 (BioGRID) [PMID 33961781]; NEXN (IntAct/BioGRID) [PMID 30021884]; NFE2L2 (BioGRID) [PMID 20427290]; NFKBID (IntAct/BioGRID) [PMID 32296183]; NGRN (BioGRID) [PMID 32877691, 33961781]; NIFK (BioGRID) [PMID 26186194]; NR3C1 (BioGRID) [PMID 31182584]; NR4A1 (BioGRID/HPRD) [PMID 15459248].
GADD45GIP1 interacts with NTAQ1 (IntAct/BioGRID) [PMID 32296183]; NUTM1 (BioGRID) [PMID 32296183]; OIP5 (IntAct/BioGRID) [PMID 32296183]; OXA1L (BioGRID) [PMID 33961781]; PBX4 (IntAct/BioGRID) [PMID 32296183]; PICK1 (IntAct/BioGRID) [PMID 32296183]; PMPCA (BioGRID) [PMID 32877691]; PMPCB (BioGRID) [PMID 32877691]; PNMA1 (IntAct/BioGRID) [PMID 32296183]; PRDM6 (IntAct/BioGRID) [PMID 32296183]; PRKAA1 (BioGRID) [PMID 33961781]; PRKAB2 (BioGRID) [PMID 33961781]; PRR3 (BioGRID) [PMID 33961781]; PSMB1 (IntAct/BioGRID) [PMID 32296183]; PSMG3 (BioGRID) [PMID 33961781]; PTCD1 (BioGRID) [PMID 33961781]; PTCD3 (IntAct) [PMID 32737313]; PTP4A1 (BioGRID) [PMID 27432908]; PTP4A2 (BioGRID) [PMID 27432908]; PTPN2 (BioGRID) [PMID 27432908]; PTPN6 (BioGRID) [PMID 27432908]; PTRH2 (BioGRID) [PMID 22939629]; RAB5C (IntAct/BioGRID) [PMID 26496610]; RAF1 (BioGRID) [PMID 36244648]; RBM11 (IntAct/BioGRID) [PMID 32296183].
GADD45GIP1 interacts with RBMS2 (BioGRID) [PMID 33961781]; RCC1L (BioGRID) [PMID 33961781]; RHOG (BioGRID) [PMID 31871319]; RNF113A (BioGRID) [PMID 35819319]; RNF123 (BioGRID) [PMID 33961781]; RNGTT (BioGRID) [PMID 27432908]; RPL10 (BioGRID) [PMID 33961781]; RPL13 (IntAct/BioGRID) [PMID 26186194, 28514442, 33961781]; RPL13A (BioGRID) [PMID 33961781]; RPL17 (BioGRID) [PMID 33961781]; RPL19 (BioGRID) [PMID 33961781]; RPL23A (BioGRID) [PMID 33961781]; RPL23AP32 (BioGRID) [PMID 33961781]; RPL26 (BioGRID) [PMID 33961781]; RPL27A (BioGRID) [PMID 33961781]; RPL31 (BioGRID) [PMID 33961781]; RPL35 (BioGRID) [PMID 33961781]; RPL36AL (BioGRID) [PMID 33961781]; RPL37 (BioGRID) [PMID 33961781]; RPL6 (BioGRID) [PMID 33961781]; RPS3A (BioGRID) [PMID 33961781]; RPS8 (IntAct/BioGRID) [PMID 26186194, 28514442, 33961781]; RPS9 (BioGRID) [PMID 33961781]; RPUSD4 (BioGRID) [PMID 32877691]; SERBP1 (BioGRID) [PMID 28695742].
GADD45GIP1 interacts with SLIRP (BioGRID) [PMID 33961781]; SNRNP70 (BioGRID) [PMID 29802200]; SP100 (BioGRID) [PMID 31753913]; SP110 (BioGRID) [PMID 31753913]; SPTA1 (IntAct/BioGRID) [PMID 32296183]; SRSF3 (BioGRID) [PMID 33961781]; SRSF5 (BioGRID) [PMID 33961781]; SRSF7 (BioGRID) [PMID 33961781]; SSBP1 (IntAct/BioGRID) [PMID 22453275, 32877691]; STAT3 (IntAct) [PMID 18200042, 25416956]; TACO1 (BioGRID) [PMID 32877691]; TAP1 (BioGRID) [PMID 22939629]; TBC1D32 (BioGRID) [PMID 32060556]; TBRG4 (BioGRID) [PMID 32877691]; TEFM (BioGRID) [PMID 33961781]; TFAM (IntAct) [PMID 22453275]; TFIP11 (IntAct/BioGRID) [PMID 32296183]; TMEM160 (BioGRID) [PMID 33961781]; TMEM177 (BioGRID) [PMID 22939629]; TMEM70 (BioGRID) [PMID 32877691]; TNS2 (BioGRID) [PMID 27432908]; TPT1 (BioGRID) [PMID 28846114]; TRAF1 (IntAct/BioGRID) [PMID 32296183]; TRIM24 (BioGRID) [PMID 31753913]; TRIM25 (BioGRID) [PMID 29117863].
GADD45GIP1 interacts with TRIM27 (IntAct/BioGRID) [PMID 32296183]; TRMT61B (IntAct/BioGRID) [PMID 29568061]; TRUB2 (BioGRID) [PMID 32877691]; TSFM (BioGRID) [PMID 32877691]; TSR1 (BioGRID) [PMID 22939629]; TUFM (BioGRID) [PMID 32877691]; UBAC1 (BioGRID) [PMID 33961781]; UBR1 (BioGRID) [PMID 33961781]; UBR2 (BioGRID) [PMID 33961781]; UPF2 (BioGRID) [PMID 15231747]; UTP23 (BioGRID) [PMID 33961781]; WWP2 (IntAct/BioGRID) [PMID 32296183]; YARS2 (BioGRID) [PMID 33961781]; YBX1 (BioGRID) [PMID 33961781, 35271311]; YBX2 (BioGRID) [PMID 33961781]; ZC3H3 (BioGRID) [PMID 33961781]; ZC3HAV1 (IntAct/BioGRID) [PMID 28514442, 33961781]; ZNF485 (BioGRID) [PMID 33961781]; ZRANB1 (IntAct/BioGRID) [PMID 32296183, 35944360]; ZZEF1 (BioGRID) [PMID 33961781].
GADD45GIP1 is in a complex with MRPL1 (IntAct) [PMID 14681455, 25838379, 26789594, 27023846]; MRPL10 (IntAct) [PMID 14681455, 25838379, 26789594, 27023846]; MRPL11 (IntAct) [PMID 14681455, 25838379, 26789594, 27023846]; MRPL12 (IntAct) [PMID 14681455, 25838379, 26789594, 27023846]; MRPL13 (IntAct) [PMID 14681455, 25838379, 26789594, 27023846]; MRPL14 (IntAct) [PMID 14681455, 25838379, 26789594, 27023846]; MRPL15 (IntAct) [PMID 14681455, 25838379, 26789594, 27023846]; MRPL16 (IntAct) [PMID 14681455, 25838379, 26789594, 27023846]; MRPL17 (IntAct) [PMID 14681455, 25838379, 26789594, 27023846]; MRPL18 (IntAct) [PMID 14681455, 25838379, 26789594, 27023846]; MRPL19 (IntAct) [PMID 14681455, 25838379, 26789594, 27023846]; MRPL2 (IntAct) [PMID 14681455, 25838379, 26789594, 27023846]; MRPL20 (IntAct) [PMID 14681455, 25838379, 26789594, 27023846]; MRPL21 (IntAct) [PMID 14681455, 25838379, 26789594, 27023846]; MRPL22 (IntAct) [PMID 14681455, 25838379, 26789594, 27023846]; MRPL23 (IntAct) [PMID 14681455, 25838379, 26789594, 27023846]; MRPL24 (IntAct) [PMID 14681455, 25838379, 26789594, 27023846]; MRPL27 (IntAct) [PMID 14681455, 25838379, 26789594, 27023846]; MRPL28 (IntAct) [PMID 14681455, 25838379, 26789594, 27023846]; MRPL3 (IntAct) [PMID 14681455, 25838379, 26789594, 27023846]; MRPL30 (IntAct) [PMID 14681455, 25838379, 26789594, 27023846]; MRPL32 (IntAct) [PMID 14681455, 25838379, 26789594, 27023846]; MRPL33 (IntAct) [PMID 14681455, 25838379, 26789594, 27023846]; MRPL34 (IntAct) [PMID 14681455, 25838379, 26789594, 27023846]; MRPL35 (IntAct) [PMID 14681455, 25838379, 26789594, 27023846].
GADD45GIP1 is in a complex with MRPL36 (IntAct) [PMID 14681455, 25838379, 26789594, 27023846]; MRPL37 (IntAct) [PMID 14681455, 25838379, 26789594, 27023846]; MRPL38 (IntAct) [PMID 14681455, 25838379, 26789594, 27023846]; MRPL39 (IntAct) [PMID 14681455, 25838379, 26789594, 27023846]; MRPL4 (IntAct) [PMID 14681455, 25838379, 26789594, 27023846]; MRPL40 (IntAct) [PMID 14681455, 25838379, 26789594, 27023846]; MRPL41 (IntAct) [PMID 14681455, 25838379, 26789594, 27023846]; MRPL42 (IntAct) [PMID 14681455, 25838379, 26789594, 27023846]; MRPL43 (IntAct) [PMID 14681455, 25838379, 26789594, 27023846]; MRPL44 (IntAct) [PMID 14681455, 25838379, 26789594, 27023846]; MRPL45 (IntAct) [PMID 14681455, 25838379, 26789594, 27023846]; MRPL46 (IntAct) [PMID 14681455, 25838379, 26789594, 27023846]; MRPL47 (IntAct) [PMID 14681455, 25838379, 26789594, 27023846]; MRPL48 (IntAct) [PMID 14681455, 25838379, 26789594, 27023846]; MRPL49 (IntAct) [PMID 14681455, 25838379, 26789594, 27023846]; MRPL50 (IntAct) [PMID 14681455, 25838379, 26789594, 27023846]; MRPL51 (IntAct) [PMID 14681455, 25838379, 26789594, 27023846]; MRPL52 (IntAct) [PMID 14681455, 25838379, 26789594, 27023846]; MRPL53 (IntAct) [PMID 14681455, 25838379, 26789594, 27023846]; MRPL54 (IntAct) [PMID 14681455, 25838379, 26789594, 27023846]; MRPL55 (IntAct) [PMID 14681455, 25838379, 26789594, 27023846]; MRPL57 (IntAct) [PMID 14681455, 25838379, 26789594, 27023846]; MRPL58 (IntAct) [PMID 14681455, 25838379, 26789594, 27023846]; MRPL9 (IntAct) [PMID 14681455, 25838379, 26789594, 27023846]; MRPS18A (IntAct) [PMID 14681455, 25838379, 26789594, 27023846].
GADD45GIP1 is in a complex with MRPS30 (IntAct) [PMID 14681455, 25838379, 26789594, 27023846].